Organism: Homo sapiens
Source: Enrichr library DisGeNET
Set type: genes associated with a disease
Resource: https://www.disgenet.org

Genes (36):
ACTG1, ACTG2, ANKS4B, ATF3, BCL2, BMP1, CALD1, COL3A1, CPE, DCN, DPP6, ELN, ESR1, FBLN5, FHAD1, GPX1, GUCA1C, HOXA11, HOXA11-AS, IL6, LAMC1, LOXL1, LUM, MIR217HG, MMP2,
MMP9, MMRN1, PARP1, PRSS3, PTGS2, PTPRD, SERPINA1, STAU2, THBS1, TPM1, WNK1

Gene set: Pelvic Organ Prolapse
